Organism: Homo sapiens
Source: Rat Genome Database disease ontology annotations
Evidence codes: EXP inferred from experiment

Genes annotated directly (1):
- TP53 (tumor protein p53): EXP from CTD PMID:22071594

Disease: Balkan nephropathy
An interstitial nephritis endemic to the regions along the Danube river, in the modern countries of Croatia, Bosnia and Herzegovina, Serbia, Romania and Bulgaria.
Identifier: DOID:3052
Synonyms: Balkan endemic nephropathy; Danubian endemic familial nephropathy; DEFN
Parent terms: is a interstitial nephritis
